GO term: ephrin receptor binding
Species: Xenopus tropicalis
Database: Gene Ontology annotations
Description: Binding to an ephrin receptor.
Identifier: GO:0046875
Synonyms: Eph receptor binding
Parent terms: is a signaling receptor binding
Aspect: molecular function
Evidence codes: IBA biological aspect of ancestor; IEA electronic annotation; ISS sequence or structural similarity

Genes annotated directly (4):
- anks1a (ankyrin repeat and sterile alpha motif domain containing 1A): enables, IBA
- dvl2 (dishevelled segment polarity protein 2): enables, ISS
- efnb3 (ephrin B3): enables, IBA
- nck1 (NCK adaptor protein 1): enables, IBA

Genes annotated directly: enables, IEA; IBA (7):
efna3, efnb1, efna5, efna1, efnb2, efna4, efna2
